# plasma membrane

Organism: Schizosaccharomyces pombe
Source: Gene Ontology annotations
Aspect: cellular component
Evidence codes: EXP inferred from experiment; HDA high-throughput direct assay; IBA biological aspect of ancestor; IC inferred by curator; IDA direct assay; IEA electronic annotation; IGI genetic interaction; IMP mutant phenotype; ISM sequence model; ISO sequence orthology; ISS sequence or structural similarity; NAS non-traceable author statement; TAS traceable author statement

The membrane surrounding a cell that separates the cell from its external environment. It consists of a phospholipid bilayer and associated proteins.

Genes annotated directly (91):
- aah3 (GPI-anchored glycosyl hydrolase family 13 protein): is active in, IDA PMID:12845604; IDA PMID:16751704 | located in, IEA
- aat1 (amino acid permease): is active in, IDA PMID:18310029; IDA (existence overlaps cellular response to nitrogen starvation) PMID:20388730; IDA PMID:20388730; IDA (existence overlaps cellular response to nitrogen starvation) PMID:22194353; 1 more | located in, IEA
- ags1 (cell wall alpha-1,3-glucan synthase Ags1): is active in, IDA PMID:22891259
- arf6 (ADP-ribosylation factor-like protein Arf6): is active in, IBA | located in, EXP PMID:18060866; IEA
- bfr1 (plasma membrane brefeldin A efflux transporter Bfr1): is active in, IDA PMID:16849797
- bgs1 (primary septum and spore wall linear 1,3-beta-glucan synthase catalytic subunit Bgs1): is active in, IBA | located in, EXP PMID:15615781; IEA
- bgs4 (cell wall and secondary septum 1,6 branched 1,3-beta-glucan synthase catalytic subunit Bgs4): is active in, IBA | located in, EXP PMID:15615781; IEA
- bsu1 (vitatmin B6 import carrier Bsu1): is active in, IDA PMID:15701794; IBA
- byr2 (MAP kinase kinase kinase Byr2): is active in, IDA (existence overlaps meiotic cell cycle phase) PMID:12242289; IMP PMID:9514947 | located in, IEA
- cat1 (plasma membrane arginine/lysine amino acid transmembrane transporter Cat1): is active in, IDA PMID:29199950 | located in, IEA
- cdc42 (Rho family GTPase Cdc42): is active in, IDA PMID:25837586; IBA | located in, IEA
- cnt5 (centaurin Cnt5): is active in, IDA (existence overlaps response to arsenic-containing substance) PMID:19076239; IBA
- cpc2 (40S ribosomal protein RACK1): is active in, EXP PMID:11263963
- css1 (inositol phosphosphingolipid phospholipase C Css1): is active in, EXP PMID:11514435; EXP PMID:37792890 | located in, IEA
- cta3 (P-type calcium transport ATPase Cta3): is active in, IDA (existence overlaps meiotic cell cycle phase) PMID:21832151; IBA | located in, ISS; IEA
- ctr4 (Cu(2+) transporter complex subunit Ctr4): is active in, IDA PMID:10593913; IDA PMID:11274192; IDA (existence overlaps meiotic prophase I) PMID:24569997; IDA (existence overlaps meiotic metaphase I) PMID:24569997; 2 more
- ctr5 (Cu transporter complex subunit Ctr5): is active in, IDA PMID:11274192; IDA (existence overlaps meiotic prophase I) PMID:24569997; IDA (existence overlaps cellular response to copper ion starvation) PMID:25733668; IBA
- ctr6 (Cu transporter Ctr6): is active in, IDA (existence overlaps meiotic prophase I) PMID:24569997; IBA
- cwh43 (glycosylceramide biosynthesis protein): is active in, IDA PMID:30072439; IDA PMID:31201205 | located in, IEA
- duc1 (protein duc1): located in, EXP PMID:39239853; IEA
- efr3 (protein efr3): is active in, IDA PMID:28784611
- exg2 (glucan glucosidase exg2): located in, EXP PMID:20852022; IEA
- fet4 (iron/zinc ion transporter): is active in, ISO | located in, IEA
- fhn1 (eisosome assembly protein Fhn1): is active in, IGI with SGD:S000006353 PMID:20581291; IBA | located in, IEA
- fur4 (plasma membrane uracil transmembrane transporter): is active in, IDA (existence overlaps cellular response to nitrogen starvation) PMID:26536126; IBA
- ght1 (plasma membrane high-affinity glucose:proton symporter Ght1): is active in, IDA PMID:25411338; IBA | located in, IEA
- ght2 (plasma membrane glucose/fructose:proton symporter Ght2): is active in, IDA PMID:25411338; IBA | located in, IEA
- ght3 (plasma membrane gluconate:proton symporter Ght3): is active in, IDA PMID:25411338; IBA | located in, IEA
- ght4 (hexose transporter Ght4): is active in, IDA PMID:25411338; IBA | located in, IEA
- ght5 (plasma membrane high-affinity glucose/fructose:proton symporter Ght5): is active in, IDA PMID:25411338; IDA PMID:30072439; IDA (existence overlaps cellular response to glucose starvation) PMID:34028542; IBA | located in, IEA
- ght6 (plasma membrane glucose/fructose:proton symporter Ght6): is active in, IDA (existence overlaps meiotic cell cycle phase) PMID:21832151; IBA | located in, IEA
- ght8 (hexose transporter Ght8): is active in, IDA PMID:25411338; IDA PMID:30072439; IBA | located in, IEA
- gpa1 (G-protein alpha subunit): is active in, IDA PMID:23843946
- gup1 (MBOAT family O-acyltransferase): is active in, ISO | located in, ISS; IEA
- isp4 (plasma membrane OPT oligopeptide transmembrane transporter family Isp4): is active in, IDA (existence overlaps cellular response to nitrogen starvation) PMID:22226946; IBA
- its3 (1-phosphatidylinositol-4-phosphate 5-kinase): is active in, IDA PMID:10950958; EXP PMID:33172987; IBA | located in, EXP PMID:39239853; EXP PMID:9873063; IEA
- liz1 (plasma membrane pantothenate transmembrane transporter Liz1): is active in, IDA PMID:9950674; IBA | located in, IEA
- mac1 (protein Mac1): is active in, IMP PMID:12206652; IBA | located in, IEA
- mae1 (plasma membrane malate/succinate:proton symporter Mae1): is active in, IC PMID:1293882
- mam2 (pheromone p-factor receptor Mam2): is active in, IDA (part of H minus) PMID:15659165
- msy1 (MS ion channel protein 1): is active in, IDA (existence overlaps cellular hypotonic response) PMID:40629316; IBA
- msy2 (MS ion channel protein 2): is active in, IDA PMID:40629316; IBA
- mtl2 (protein Mtl2): is active in, EXP PMID:23907979
- mud1 (UBA domain protein Mud1): is active in, ISO | located in, ISS; IEA
- myo1 (myosin I myo1): is active in, EXP PMID:28292899; IBA
- ncs1 (calcium-binding protein): is active in, IDA (existence overlaps cellular response to calcium ion) PMID:14722091; IDA (existence overlaps cellular response to calcium ion) PMID:20018864
- nhe1 (plasma membrane/prospore membrane sodium ion/proton antiporter Nhe1/Sod2): is active in, IDA PMID:16091782; IDA PMID:19171118; IDA (existence overlaps meiotic cell cycle phase) PMID:21832151; IDA PMID:23836910; 2 more | located in, IEA
- nic1 (plasma membrane NiCoT heavy metal ion transmembrane transporter Nic1): is active in, TAS PMID:10748059 | located in, IEA
- opy1 (protein opy1): is active in, EXP PMID:33172987; IBA | located in, EXP PMID:39239853; IEA
- pdr16 (sec14 family protein): is active in, IDA (existence overlaps meiotic cell cycle phase) PMID:21832151 | located in, IEA
- pgt1 (plasma membrane glutathione transmembrane transporter Pgt1): is active in, IDA PMID:18662319; IDA PMID:19180638; IBA | located in, IEA
- pho84 (inorganic phosphate transporter): is active in, IBA | located in, EXP PMID:34147496; IEA
- pho842 (inorganic phosphate transporter): is active in, IBA | located in, EXP PMID:34147496; IEA
- pil2 (eisosome BAR domain-containing protein Pil2): is active in, IDA (part of sexual spore) PMID:21900489; IBA
- pkd2 (plasma membrane TRP-like calcium ion channel Pkd2): is active in, IDA PMID:15537393; IDA PMID:36200871 | located in, IEA
- pma1 (P3-type proton ATPase Pma1): is active in, IMP PMID:1396704; IDA (existence overlaps meiotic cell cycle phase) PMID:21832151; IDA (existence overlaps mitotic cell cycle phase) PMID:21832151; IBA | located in, IEA
- pmd1 (leptomycin transmembrane transporter Pmd1): is active in, IDA PMID:16849797 | located in, IEA
- pmp3 (plasma membrane proteolipid Pmp3): is active in, ISO | located in, IEA
- pmr1 (P-type calcium transport ATPase Pmr1): is active in, IDA PMID:15470240; IDA PMID:31201205; IBA
- pom1 (DYRK family cell polarity protein kinase Pom1): is active in, EXP PMID:21703453 | located in, IEA
- ppk14 (serine/threonine protein kinase Ppk14): is active in, EXP PMID:37792890; IBA
- pps1 (CDP-diacylglycerol-serine O-phosphatidyltransferase Pps1): is active in, IDA PMID:38598031; IDA (existence overlaps cellular response to potassium ion) PMID:38598031
- psy1 (plasma membrane SNARE Psy1): is active in, IDA (existence overlaps single-celled organism vegetative growth phase) PMID:11739793; IDA (existence overlaps meiosis II cell cycle phase) PMID:11739793; IDA PMID:19202289; IDA (existence overlaps meiosis II cell cycle phase) PMID:21832151; 2 more | located in, IEA
- ras1 (GTPase Ras1): is active in, IDA PMID:23447405; IDA PMID:24147005; IDA PMID:9514947; IBA | located in, IEA
- rho3 (Rho family GTPase Rho3): is active in, IDA PMID:24947517; IBA | located in, EXP PMID:12415007; EXP PMID:12930742; IEA
- sbg1 (actinomyosin ring linker protein Sbg1): is active in, EXP PMID:27898700
- shu1 (protein Shu1): is active in, IDA (existence overlaps cellular response to iron ion starvation) PMID:25733668; IDA PMID:28193844 | located in, IEA
- slf1 (protein Slf1): located in, EXP PMID:25009287; IEA
- SPOM_SPAC1399.02 (transporter): is active in, ISO; IBA
- SPOM_SPAC16A10.01 (uncharacterized protein): is active in, IC | located in, IEA
- SPOM_SPAC23G3.05C (RGS domain-containing family protein): is active in, ISS | located in, IEA
- SPOM_SPAC8C9.04 (uncharacterized protein): is active in, IDA (existence overlaps meiotic cell cycle phase) PMID:21832151
- SPOM_SPAPB1A10.07C (sphingolipid biosynthesis protein): is active in, ISM
- SPOM_SPBC1652.02 (APC amino acid transporter): is active in, EXP PMID:19543678
- SPOM_SPBC530.15C (spermidine family transporter): located in, EXP PMID:39662831; IEA
- spx2 (SPX/EXS domain-containing protein): is active in, EXP PMID:37949217; IBA | located in, IEA
- sro7 (Lgl family protein): is active in, ISO; IBA | located in, IEA
- ste7 (meiosis specific arrestin family membrane adaptor Ste7): is active in, EXP PMID:41844616
- str3 (siderophore-Fe(3+) transporter Str3): is active in, IDA PMID:29549126; IBA | located in, IEA
- stt4 (1-phosphatidylinositol 4-kinase Stt4): is active in, IDA PMID:28784611; EXP PMID:37815455; IBA | located in, IEA
- sut1 (plasma membrane sucrose/maltose:proton symporter Sut1): is active in, EXP PMID:11136464; IBA
- sxa1 (aspartic protease Sxa1): is active in, HDA PMID:10759889
- syb1 (synaptobrevin family receptor): is active in, IDA PMID:19624755; IBA | located in, IEA
- thi9 (plasma membrane thiamine/proton high affinity transmembrane transporter Thi9): is active in, IDA PMID:18201975 | located in, IEA
- trp663 (TRP-like ion channel protein): is active in, IDA PMID:21811607
- uvi15 (tail anchored plasma membrane protein Uvi15): is active in, ISO | located in, ISS; IEA
- vht1 (plasma membrane vitamin H transmembrane transporter Vht1): is active in, IMP PMID:12557275; IBA
- wsc1 (transmembrane receptor Wsc1): is active in, IDA (existence overlaps meiotic cell cycle phase) PMID:21832151; IDA PMID:23907979; IDA PMID:34666001
- yam8 (plasma membrane stretch-activated calcium ion channel Yam8): is active in, IGI with SGD:S000005235 PMID:10694511; IBA | located in, ISS; IEA
- ypp1 (cargo transport protein Ypp1): is active in, IDA PMID:28784611
- zrt1 (high-affinity Zn(2+) transporter Zrt1): is active in, IMP PMID:18637840; IBA | located in, IEA

Genes annotated directly: is active in, ISO (26):
- mfs3 (spermidine family transporter)
- str2 (siderophore-Fe(3+) transporter Str2)
- itr1 (myo-inositol transmembrane transporter Itr1)
- amf1 (transporter Amf1)
- lmb1 (plasma membrane LMBR1-like multi-pass membrane protein, human LMBRD2 ortholog, implicated in signaling)
- gyp51 (GTPase-activating protein Gyp51)
- itr2 (plasma membrane myo-inositol transmembrane transporter)
- izh2 (hemolysin-III family protein)
- SPOM_SPBC36.02C (spermidine family transporter)
- pdr1 (ABC transmembrane transporter Pdr1)
- SPOM_SPBC1683.12 (nicotinic acid plasma membrane transporter)
- per1 (amino acid permease)
- SPOM_SPAC977.18 (uncharacterized protein)
- agp3 (amino acid transporter)
- SPOM_SPAC1039.04 (carboxylic acid transmembrane transporter)
- tcb2 (tricalbin, C2 domain protein (phospholipid binding) ER-plasma membrane tethering protein Tcb2)
- SPOM_SPAC11D3.18C (carboxylic acid transmembrane transporter)
- put4 (proline transmembrane transporter Put4)
- SPOM_SPCC569.05C (spermidine family transporter)
- SPOM_SPCC1620.12C (GTPase-activating protein)
- SPOM_SPBC36.01C (spermidine family transporter)
- rcr1 (protein Rcr1)
- pmp31 (plasma membrane proteolipid Pmp31)
- SPOM_SPAC4F10.17 (uncharacterized protein)
- tna1 (nicotinic acid plasma membrane transporter)
- amk2 (serine/threonine protein kinase AMPK (beta) regulatory subunit Amk2)

Genes annotated directly: is active in, NAS (9):
- cyr1 (adenylate cyclase)
- mok11 (cell wall alpha-1,3-glucan synthase Mok11)
- mug111 (protein mug111)
- SPOM_SPAC1039.01 (amino acid permease)
- SPOM_SPAC1952.10C (uncharacterized protein)
- SPOM_SPAC23H3.04 (uncharacterized protein)
- SPOM_SPBPB10D8.01 (cysteine transporter)
- SPOM_SPCC320.05 (sulphate transporter)
- SPOM_SPCPB1C11.03 (cysteine transporter)

Genes annotated directly: is active in, ISS (10):
ccc2 dip5 isp5 kha1 meu22 nrg1 SPBC460.01c SPOM_SPBC359.01 SPOM_SPCPB1C11.02 trp1322

Genes annotated directly: is active in, IBA (106):
aly3, amt1, amt2, amt3, arf1, bem46, bgs2, bgs3, bor1, bzz1, caf5, cdc15, chs2, clc1, cnt6, crn1, dnf1, dpp1, dpp2, ede1, efc25, ent1, ent3, fim1, fip1,
ggt1, ggt2, ghs2, git3, hsp9, hsp90, imp2, ivn1, lcf1, lcf2, ltc1, ltc2, mak1, mak2, map3, mfs1, mfs2, msp1, mug170, mug73, mug86, mug89, neo1, opt3, osh2,
osh3, pdt1, pil1, pls1, plt1, pmc1, ppk22, psr1, rga2, rga3, rga4, rga7, rga8, rga9, rho4, rod1, scs2, scs22, sec1, sec9, sin1, SPOM_SPAC1B3.15C, SPOM_SPAC23H3.11C, SPOM_SPAC24H6.13, SPOM_SPAC29B12.14C,
SPOM_SPAC2G11.09, SPOM_SPAC3H1.06C, SPOM_SPAC869.03C, SPOM_SPAC977.17, SPOM_SPBC1271.10C, SPOM_SPBC16A3.17C, SPOM_SPBC23G7.13C, SPOM_SPBC27B12.12C, SPOM_SPBC409.08, SPOM_SPBC530.02, SPOM_SPBC557.05, SPOM_SPBC776.06C, SPOM_SPBC887.02, SPOM_SPBC887.12, SPOM_SPBC887.17, SPOM_SPBC947.06C, SPOM_SPBPB8B6.02C, SPOM_SPCC1529.01, SPOM_SPCC576.17C, SPOM_SPCC794.04C, SPOM_SPCC965.13, ste6, sul1, sul2, syp1,
tcb1, tcb3, tco1, thi7, ucp8, vma2

Genes annotated directly: located in, IEA (33):
- aah1 (GPI-anchored glycosyl hydrolase family 13 protein)
- dni1 (tetraspan protein, claudin Dni1)
- SPOM_SPBPJ4664.02 (glycoprotein)
- ypt5 (GTPase Ypt5)
- apl1 (AP-2 adaptor complex subunit Apl1)
- knh2 (conserved fungal cell surface protein, Kre9/Knh1 family, Knh2)
- gas4 (1,3-beta-glucanosyltransferase Gas4)
- fio1 (Fe transporter/Cu oxidase Fio1)
- mod5 (Tea1-anchoring protein Mod5)
- apm4 (AP-2 adaptor complex subunit Apm4)
- ykt6 (SNARE protein Ykt6)
- pfl2 (protein Pfl2)
- SPOM_SPAC750.07C (uncharacterized protein)
- SPOM_SPAC212.12 (GPI-anchored protein)
- apl3 (AP-2 adaptor complex subunit Alp3)
- rax2 (cell polarity factor Rax2)
- git5 (G protein beta subunit Git5)
- SPOM_SPBC15C4.06C (ubiquitin-protein ligase E3)
- SPOM_SPCC24B10.06 (uncharacterized protein)
- gsf2 (protein Gsf2)
- git11 (heterotrimeric G protein gamma subunit Git11)
- apl2 (AP-1 adaptor complex beta subunit Apl2)
- ypt3 (Rab11 family GTPase Ypt3)
- mtl3 (protein Mtl3)
- aps2 (AP-2 adaptor complex subunit Aps2)
- ecm33 (extracellular leucine-rich repeat domain, receptor L domain-like Ecm33)
- ypt4 (GTPase Ypt4)
- SPOM_SPAC212.08C (GPI anchored protein)
- gpa2 (heterotrimeric G protein alpha-2 subunit Gpa2)
- prm1 (conjugation protein Prm1)
- pal1 (protein Pal1)
- ync13 (Munc family exocytic/endocytic regulator Ync13)
- ccr1 (NADPH--hemoprotein reductase)

Genes annotated directly: is active in, IBA | located in, IEA (23):
- SPOM_SPAC1399.01C (transporter)
- rsn1 (Ca(2+) transporter Rsn1)
- gyp3 (GTPase-activating protein Gyp3)
- trk2 (plasma membrane potassium ion transmembrane transporter Trk2)
- end3 (actin cortical patch component End3)
- shd1 (Sla1 family protein Shd1)
- chs1 (chitin synthase I)
- SPOM_SPBC19C7.11 (ClC chloride channel)
- ptr2 (PTR family peptide transporter)
- rho5 (Rho family GTPase Rho5)
- rho1 (Rho family GTPase Rho1)
- ypt2 (GTPase Ypt2)
- trk1 (plasma membrane potassium ion transmembrane transporter Trk1)
- pan1 (actin cortical patch component protein PanI)
- sod22 (plasma membrane sodium ion/proton antiporter Sod22)
- mug33 (protein mug33)
- pun1 (SUR7 family protein)
- lsb6 (1-phosphatidylinositol 4-kinase Lsb6)
- rhb1 (Rheb GTPase Rhb1)
- slm1 (cytoskeletal signaling protein)
- pma2 (P3-type proton ATPase Pma2)
- sfk1 (inositol lipid-mediated signaling protein Sfk1)
- rho2 (Rho family GTPase Rho2)

Genes annotated directly: is active in, IC (4):
- aly1 (arrestin-related trafficking adapter)
- aly2 (arrestin Aly1-like protein)
- any1 (arrestin-related substrate adaptor Any1)
- any2 (arrestin-related substrate adaptor Any2)

Genes annotated directly: located in, ISS; IEA (5):
aah2, cch1, lcb4, mde5, meu7

Genes annotated directly: is active in, IBA | located in, ISS; IEA (13):
- dnf2 (phospholipid-transporting ATPase)
- fex1 (plasma membrane fluoride export channel Fex1)
- fex2 (plasma membrane fluoride export channel Fex2)
- frp1 (Fe(3+)-chelate reductase Frp1)
- frp2 (ferric-chelate reductase Frp2)
- pho841 (inorganic phosphate transporter Pho841)
- pho843 (inorganic phosphate transporter)
- SPOM_SPAC4F10.16C (P-type ATPase)
- SPOM_SPBPB10D8.04C (transporter)
- SPOM_SPBPB10D8.05C (transporter)
- SPOM_SPBPB10D8.06C (transporter)
- SPOM_SPBPB10D8.07C (transporter)
- tgp1 (plasma membrane glycerophosphodiester transmembrane transporter)

Further genes annotated to more specific terms (21):
- scd1 (RhoGEF Scd1)
- chc1 (clathrin heavy chain Chc1)
- SPOM_SPBPB7E8.01 (uncharacterized protein)
- mam1 (M-factor transmembrane transporter Mam1)
- plb2 (phospholipase)
- vps32 (ESCRT-III subunit protein Vps32)
- dfg501 (mannan endo-1,6-alpha-mannosidase)
- rgs1 (G-protein-signaling regulator Rgs1)
- vhc1 (vacuolar membrane cation-chloride cotransporter Vhc1)
- dfg502 (mannan endo-1,6-alpha-mannosidase)
- trs120 (TRAPP complex subunit Trs120)
- knh3 (protein knh3)
- SPOM_SPBP19A11.02C (uncharacterized protein)
- gas2 (1,3-beta-glucanosyltransferase Gas2)
- SPOM_SPAC27E2.11C (Schizosaccharomyces specific protein)
- rng10 (protein Rng10)
- dni2 (claudin-like protein Dni2)
- gas1 (1,3-beta-glucanosyltransferase Gas1)
- scd2 (Cdc42 GTPase complex scaffold subunit Scd2)
- hob2 (protein hob2)
- num1 (dynein-anchoring factor Num1)

Identifier: GO:0005886
Synonyms: cell membrane; cellular membrane; cytoplasmic membrane; plasmalemma
Parent terms: is a membrane; part of cell periphery
Child terms with annotated genes: external side of plasma membrane (25); cytoplasmic side of plasma membrane (14); lateral plasma membrane (5); extrinsic component of plasma membrane (6); medial membrane band (7); plasma membrane region (45); plasma membrane protein complex (14)
